Organism: Danio rerio
Source: Alliance of Genome Resources disease annotations
Evidence codes: IEA electronic annotation; TAS traceable author statement

Associated genes (42):
- angpt2a (angiopoietin 2a): marker via orthology, IEA based on Angpt2 (Rno)
- bfb (complement component bfb): marker via orthology, IEA based on CFB (Hsa)
- bicc1a (BicC family RNA binding protein 1a): implicated via orthology, IEA based on Bicc1 (Mmu)
- bicc1b (BicC family RNA binding protein 1b): implicated via orthology, IEA based on Bicc1 (Mmu)
- bicc2 (bicaudal C homolog 2): implicated, TAS PMID:20412683
- c9 (complement C9): marker via orthology, IEA based on C9 (Hsa)
- cdkn1a (cyclin dependent kinase inhibitor 1A): marker via orthology, IEA based on CDKN1A (Hsa), Cdkn1a (Rno)
- cfb (complement factor B): marker via orthology, IEA based on CFB (Hsa)
- cfbl (complement factor b, like): marker via orthology, IEA based on CFB (Hsa)
- dnaaf1 (dynein axonemal assembly factor 1): implicated, TAS (tm317b) PMID:18178183
- edn1 (endothelin 1): marker via orthology, IEA based on EDN1 (Hsa)
- flncb (filamin C, gamma b (actin binding protein 280)): implicated, TAS PMID:22121117
- fosaa (Fos proto-oncogene, AP-1 transcription factor subunit a): marker via orthology, IEA based on FOS (Hsa)
- fosab (Fos proto-oncogene, AP-1 transcription factor subunit b): marker via orthology, IEA based on FOS (Hsa)
- gfer (growth factor, augmenter of liver regeneration (ERV1 homolog, S. cerevisiae)): implicated via orthology, IEA based on ERV1 (Sce)
- gpbar1 (G protein-coupled bile acid receptor 1): marker via orthology, IEA based on GPBAR1 (Hsa)
- ift140 (intraflagellar transport 140 homolog (Chlamydomonas)): implicated via orthology, IEA based on IFT140 (Hsa)
- ift88 (intraflagellar transport 88 homolog): implicated via orthology, IEA based on osm-5 (Cel)
- il1fma (interleukin-1 family member A): marker via orthology, IEA based on IL1RN (Hsa)
- itga8 (integrin subunit alpha 8): marker via orthology, IEA based on ITGA8 (Hsa)
- kif28 (kinesin family member 28): implicated via orthology, IEA based on klp-6 (Cel)
- lats1 (large tumor suppressor kinase 1): implicated, TAS (zf2211) PMID:29529391
- lrp2a (low density lipoprotein receptor-related protein 2a): marker via orthology, IEA based on Lrp2 (Rno)
- lrp5 (low density lipoprotein receptor-related protein 5): implicated via orthology, IEA based on LRP5 (Hsa), Lrp5 (Rno)
- mmp9 (matrix metallopeptidase 9): marker via orthology, IEA based on MMP9 (Hsa)
- mtor (mechanistic target of rapamycin kinase): implicated via orthology, IEA based on MTOR (Hsa)
- myca (MYC proto-oncogene, bHLH transcription factor a): implicated via orthology, IEA based on Myc (Mmu)
- mycb (MYC proto-oncogene, bHLH transcription factor b): implicated via orthology, IEA based on Myc (Mmu)
- nphp3 (nephronophthisis 3): implicated via orthology, IEA based on Nphp3 (Mmu)
- pitx2 (paired-like homeodomain 2): marker via orthology, IEA based on Pitx2 (Rno)
- pkd1a: implicated, TAS (zf1067) PMID:28007903 | implicated via orthology, IEA based on PKD1 (Hsa)
- pkd1b: implicated via orthology, IEA based on PKD1 (Hsa)
- pkd1l2a: implicated via orthology, IEA based on lov-1 (Cel)
- pkd1l2b: implicated via orthology, IEA based on lov-1 (Cel)
- pkd2: implicated, TAS PMID:24627348; TAS PMID:31330507; TAS PMID:31183407; 6 more | implicated via orthology, IEA based on PKD2 (Hsa), Pkd2 (Dme), Pkd2 (Mmu), pkd-2 (Cel); IEA based on PKD2 (Hsa)
- pkd2l1: implicated via orthology, IEA based on Pkd2 (Dme), pkd-2 (Cel)
- rps6kb1a (ribosomal protein S6 kinase B1a): marker via orthology, IEA based on Rps6kb1 (Rno)
- rps6kb1b (ribosomal protein S6 kinase B1b): marker via orthology, IEA based on Rps6kb1 (Rno)
- serping1 (serpin peptidase inhibitor, clade G (C1 inhibitor), member 1): marker via orthology, IEA based on SERPING1 (Hsa)
- slc34a1b (solute carrier family 34 member 1b): marker via orthology, IEA based on Slc34a1 (Rno)
- spp1 (secreted phosphoprotein 1): marker via orthology, IEA based on Spp1 (Rno)
- stat6 (signal transducer and activator of transcription 6, interleukin-4 induced): marker via orthology, IEA based on STAT6 (Hsa)

Further genes annotated to more specific terms (5):
- ganaba (glucosidase II alpha subunit a)
- nek8 (NIMA-related kinase 8)
- alg5 (ALG5 dolichyl-phosphate beta-glucosyltransferase)
- dnajb11 (DnaJ heat shock protein family (Hsp40) member B11)
- ganabb (glucosidase II alpha subunit b)

Disease: autosomal dominant polycystic kidney disease
A polycystic kidney disease characterized by the presence of multiple cysts located in the kidney resulting from ciliopathy that disrupts the function of primary cilium, inherited in an autosomal dominant fashion.
Identifier: DOID:898
Synonyms: ADPKD; adult polycystic kidney disease; congenital biliary ectasias
Parent terms: is a autosomal dominant disease; is a polycystic kidney disease
Child terms with annotated genes: polycystic kidney disease 8 (1); polycystic kidney disease 6 (1); polycystic kidney disease 7 (1); polycystic kidney disease 1 (4); polycystic kidney disease 2 (2); polycystic kidney disease 3 (2)
